Disease: nemaline myopathy 5C
Species: Drosophila melanogaster
Database: Alliance of Genome Resources disease annotations
Description: A nemaline myopathy that has material basis in autosomal dominant inheritance of a homozygous or compound heterozygous mutation in the TNNT1 gene on chromosome 19q13.
Identifier: DOID:0081375
Synonyms: NEM5C; NEMALINE MYOPATHY 5C, AUTOSOMAL DOMINANT
Parent terms: is a autosomal dominant disease; is a nemaline myopathy 5
Evidence codes: IEA electronic annotation

Associated genes (1):
- up (upheld): implicated via orthology, IEA based on TNNT1 (Hsa)
